Disease: congenital myasthenic syndrome 16
Species: Mus musculus
Database: Alliance of Genome Resources disease annotations
Description: A congenital myasthenic syndrome that has material basis in heterozygous or homozygous mutation in the SCN4A gene on chromosome 17q23.
Identifier: DOID:0110682
Synonyms: CMS16; congenital myasthenic syndrome, acetazolamide-responsive; myasthenic syndrome due to mutation in SCN4A
Parent terms: is a autosomal recessive disease; is a congenital myasthenic syndrome
Evidence codes: IEA electronic annotation

Associated genes (1):
- Scn4a (sodium channel, voltage-gated, type IV, alpha): implicated via orthology, IEA based on SCN4A (Hsa)
